CRK
Homo sapiens, miEAA, NPInter mature

microRNAs (3):
hsa-miR-106b-3p hsa-miR-129-5p hsa-miR-15b-5p
